Organism: Caenorhabditis elegans
Source: WormEnrichr library GO Biological Process 2018
Set type: genes annotated to a Gene Ontology biological process

Genes (9):
- cdr-2 (CaDmium Responsive)
- cdr-1 (CaDmium Responsive)
- natc-1 (Protein MAK10 homolog)
- pgp-5 (P-GlycoProtein related)
- pgp-4 (P-GlycoProtein related)
- cdr-3 (CaDmium Responsive)
- cdr-4 (CaDmium Responsive)
- pgp-3 (Multidrug resistance protein pgp-3)
- pgp-7 (P-GlycoProtein related)

Gene set: stress response to cadmium ion (GO:1990170)
